striated muscle contraction (GO:0006941)
Caenorhabditis elegans, WormEnrichr library Coexpression Predicted GO Biological Process 2018

Set type: genes predicted for the term from their co-expression with genes already linked to it

Genes (173):
vha-5, nhr-31, ras-1, smp-2, lev-11, cca-1, gtl-1, mec-5, ceh-18, mlk-1, tni-1, nlg-1, ipp-5, unc-52, sdha-1, rig-6, tni-4, nkb-3, unc-96, hif-1, vha-12, snt-1, sams-1, mrp-1, sem-4,
F43B10.1, eps-8, dyc-1, unc-15, egl-8, ZC434.9, abts-3, rpl-11.2, catp-7, twk-8, egl-13, lat-2, act-5, vha-14, pkc-2, exc-5, pde-4, avr-14, aldo-1, ptr-23, mca-2, mlc-1, sma-5, klu-1, fbl-1,
bar-1, gcy-28, ctsa-2, myo-1, uig-1, unc-43, F44A2.5, pat-4, tnt-4, snf-3, svh-2, got-1.2, unc-103, unc-54, unc-87, soc-2, cpna-1, kin-1, unc-49, tax-6, unc-112, C14H10.3, nhx-2, camt-1, fut-8,
pept-1, clip-1, acy-1, ccch-1, haf-4, egl-15, C18B2.5, dpyd-1, eff-1, plc-1, kin-36, unc-13, pat-12, unc-89, mup-2, unc-105, gar-3, fkh-9, ram-2, twk-18, vha-20, myo-3, gpd-2, emb-9, catp-1,
unc-9, let-805, ZC190.4, mca-3, kgb-1, trak-1, asb-2, tom-1, acy-3, wah-1, R07E3.1, mans-2, vha-16, rpl-23A.1, kcc-2, csq-1, hlh-30, snf-12, adt-2, dhhc-2, daf-12, nac-3, cdk-14, atgp-1, madf-9,
prdh-1, pcp-3, gon-1, ace-2, unc-27, ctsa-3.1, kin-2, unc-36, rfip-1, unc-83, alp-1, kin-29, dpy-31, tmc-1, tnt-3, set-30, mlc-2, feh-1, Y16B4A.2, nep-2, tag-343, frm-3, tpa-1, F35H10.10, unc-41,
saeg-1, Y47G6A.19, unc-68, tni-3, dig-1, cal-5, C38H2.2, deb-1, aqp-7, pat-2, AC3.5, egl-19, unc-82, jph-1, snf-11, haf-9, him-4, zipt-13, scpl-1, slo-1, nhl-1, gas-1, dlk-1
